Organism: Homo sapiens
Source: miEAA, NPInter precursor

microRNAs (1):
hsa-mir-1301

microRNA set: CDK5RAP2
